Relations of Homo sapiens EFEMP2 in curated interaction databases, through Pathway Commons

EFEMP2 interacts with ADAMTSL4 (IntAct/BioGRID) [PMID 32296183]; AMMECR1 (IntAct/BioGRID) [PMID 26871637, 32296183]; ANAPC11 (IntAct/BioGRID) [PMID 32296183]; AP1M1 (IntAct/BioGRID) [PMID 32296183]; APEX2 (IntAct/BioGRID/HPRD) [PMID 16189514]; AQP1 (IntAct/BioGRID/HPRD) [PMID 16189514]; ARRDC3 (IntAct/BioGRID) [PMID 32296183]; ATN1 (IntAct/BioGRID/HPRD) [PMID 16713569]; ATXN1 (IntAct/BioGRID/HPRD) [PMID 16713569, 32814053]; ATXN7 (IntAct/BioGRID) [PMID 21078624]; BAG6 (IntAct/BioGRID/HPRD) [PMID 16189514, 32296183]; C3 (IntAct/BioGRID) [PMID 32296183]; C5orf24 (IntAct/BioGRID) [PMID 25416956]; CACNA1A (IntAct/BioGRID) [PMID 21078624]; CATSPER1 (IntAct/BioGRID/HPRD) [PMID 16189514]; CCDC33 (BioGRID) [PMID 25416956, 32296183]; CCND3 (IntAct/BioGRID/HPRD) [PMID 16189514]; CCNK (IntAct/BioGRID) [PMID 16189514]; CDPF1 (IntAct/BioGRID) [PMID 32296183]; CEBPZ (HPRD) [PMID 16189514]; CLPP (IntAct/BioGRID) [PMID 32296183]; CNNM3 (IntAct/BioGRID) [PMID 32296183]; COL8A1 (IntAct/BioGRID/HPRD) [PMID 16189514]; CREB5 (IntAct/BioGRID) [PMID 25416956, 32296183]; CXCL5 (IntAct/BioGRID) [PMID 32296183].
EFEMP2 interacts with CYSRT1 (IntAct/BioGRID) [PMID 32296183]; DGCR6 (IntAct/BioGRID) [PMID 24722188]; DOK7 (IntAct/BioGRID) [PMID 32296183]; DYRK1A (IntAct) [PMID 35914814]; ELN (IntAct) [PMID 19570982]; FAM107A (IntAct/BioGRID/HPRD) [PMID 16189514]; FAM110A (IntAct/BioGRID) [PMID 32296183]; FAM124B (IntAct/BioGRID/HPRD) [PMID 16189514]; FAM74A4 (IntAct/BioGRID) [PMID 25416956]; FAM74A6 (IntAct) [PMID 25416956]; FAM90A1 (IntAct/BioGRID) [PMID 32296183]; FBLN5 (IntAct) [PMID 19570982]; FBN1 (IntAct) [PMID 19570982]; FBXW5 (IntAct/BioGRID) [PMID 32296183]; FTO (IntAct/BioGRID) [PMID 32296183]; FXR1 (IntAct/BioGRID) [PMID 21653829]; GFI1B (IntAct/BioGRID/HPRD) [PMID 16713569]; GLRX3 (IntAct/BioGRID) [PMID 16189514]; GNPTG (BIND) [PMID 16200072]; HDAC4 (IntAct/BioGRID) [PMID 25416956]; HHEX (IntAct/BioGRID/HPRD) [PMID 16189514]; HHIPL1 (IntAct/BioGRID) [PMID 32296183]; HOXA1 (IntAct/BioGRID/HPRD) [PMID 16189514, 21653829]; HPCAL1 (IntAct/BioGRID) [PMID 32296183]; HSD3B7 (IntAct/BioGRID) [PMID 32296183].
EFEMP2 interacts with HSPA12B (IntAct/BioGRID) [PMID 32296183]; HSPBP1 (BioGRID) [PMID 32296183]; IGFBP6 (IntAct/BioGRID) [PMID 32296183]; IL16 (IntAct/BioGRID/HPRD) [PMID 16189514, 32296183]; INCA1 (IntAct/BioGRID) [PMID 32296183]; ITGB5 (IntAct/BioGRID) [PMID 32296183]; KLF1 (IntAct/BioGRID) [PMID 32296183]; KRTAP10-8 (IntAct/BioGRID) [PMID 32296183]; KRTAP11-1 (IntAct/BioGRID) [PMID 32296183]; KRTAP12-2 (IntAct/BioGRID) [PMID 32296183]; KRTAP13-3 (IntAct/BioGRID) [PMID 32296183]; KRTAP19-5 (IntAct/BioGRID) [PMID 32296183]; KRTAP26-1 (IntAct/BioGRID) [PMID 32296183]; KRTAP3-2 (IntAct/BioGRID) [PMID 32296183]; LBX1 (IntAct/BioGRID) [PMID 32296183]; LCE1A (IntAct/BioGRID) [PMID 32296183]; LCE1C (IntAct/BioGRID) [PMID 32296183]; LCE1E (IntAct/BioGRID) [PMID 32296183]; LCE2C (IntAct/BioGRID) [PMID 32296183]; LCE2D (IntAct/BioGRID) [PMID 25416956]; LCE3A (IntAct/BioGRID) [PMID 32296183]; LCE3C (IntAct/BioGRID) [PMID 25416956]; LCE3D (IntAct/BioGRID) [PMID 32296183]; LCE3E (IntAct/BioGRID) [PMID 32296183]; LINGO1 (IntAct/BioGRID/HPRD) [PMID 16189514].
EFEMP2 interacts with LNX1 (IntAct/BioGRID) [PMID 32296183]; LOX (IntAct/DIP) [PMID 19570982, 19855011]; MDFI (IntAct/BioGRID) [PMID 32296183]; MEOX2 (IntAct/BioGRID) [PMID 25416956]; MRPL12 (IntAct/BioGRID) [PMID 32296183]; MXI1 (IntAct/BioGRID) [PMID 32296183]; NEDD4L (BioGRID) [PMID 19953087]; NOS3 (IntAct/BioGRID) [PMID 21163940]; NR1D2 (IntAct/BioGRID) [PMID 32296183]; NTM (IntAct/BioGRID) [PMID 32296183]; NUFIP2 (IntAct/BioGRID) [PMID 25416956, 32296183]; OTX1 (IntAct/BioGRID) [PMID 32296183]; P2RX7 (IntAct/BioGRID) [PMID 32296183]; PIDD1 (IntAct/BioGRID) [PMID 16189514]; PITX1 (IntAct/BioGRID) [PMID 32296183]; PLSCR1 (IntAct/BioGRID/HPRD) [PMID 16189514]; PLSCR4 (IntAct/BioGRID/HPRD) [PMID 16189514]; PNKP (HPRD) [PMID 16189514]; PROP1 (IntAct/BioGRID) [PMID 32296183]; PRPF31 (IntAct/BioGRID) [PMID 25910212, 32296183]; PRR32 (IntAct/BioGRID) [PMID 32296183]; PTGER3 (IntAct/BioGRID) [PMID 25416956]; RAB40B (IntAct/BioGRID) [PMID 32296183]; RBAK (IntAct/BioGRID) [PMID 32296183]; RBP3 (IntAct/BioGRID) [PMID 32296183].
EFEMP2 interacts with RBPMS (IntAct/BioGRID) [PMID 25416956]; RERE (IntAct/BioGRID/HPRD) [PMID 16713569]; RHOXF2 (IntAct/BioGRID/HPRD) [PMID 16189514]; RHPN1 (IntAct/BioGRID/HPRD) [PMID 16189514]; RIBC2 (IntAct/BioGRID/HPRD) [PMID 16189514]; RNF138 (IntAct/BioGRID) [PMID 32296183]; SGTA (IntAct/BioGRID/HPRD) [PMID 16189514, 25416956, 32296183]; SGTB (IntAct/BioGRID/HPRD) [PMID 16189514, 25416956, 29892012, 32296183]; SHANK3 (IntAct/BioGRID) [PMID 21653829]; SLC16A5 (IntAct/BioGRID) [PMID 32296183]; SLC23A1 (IntAct/BioGRID) [PMID 32296183]; SLC25A48 (IntAct/BioGRID) [PMID 32296183]; SPACA9 (IntAct/BioGRID) [PMID 32296183]; SPATA24 (IntAct/BioGRID) [PMID 32296183]; SPATA3 (BioGRID) [PMID 32296183]; SPATA8 (IntAct/BioGRID) [PMID 32296183]; SPRY4 (IntAct/BioGRID) [PMID 32296183]; STK16 (IntAct/BioGRID) [PMID 25416956, 32296183]; TCAF1 (IntAct/BioGRID/HPRD) [PMID 16189514]; TFAP2C (IntAct) [PMID 24835590]; THAP7 (IntAct/BioGRID) [PMID 32296183]; TLE5 (IntAct/BioGRID) [PMID 32296183]; TLX3 (IntAct/BioGRID) [PMID 32296183]; TP53 (BioGRID/HPRD) [PMID 10380882]; TRIB3 (IntAct/BioGRID) [PMID 32296183].
EFEMP2 interacts with TRIM42 (IntAct/BioGRID) [PMID 32296183]; UBQLN1 (IntAct/BioGRID/HPRD) [PMID 16189514, 16713569, 25416956, 32296183]; UBQLN4 (IntAct/BioGRID/HPRD) [PMID 16713569]; USP21 (IntAct/BioGRID) [PMID 32296183]; WARS2 (HPRD) [PMID 16189514]; ZNF263 (IntAct/BioGRID/HPRD) [PMID 16189514]; ZNF345 (IntAct/BioGRID) [PMID 32296183]; ZNF426 (IntAct/BioGRID/HPRD) [PMID 16189514]; ZNF558 (IntAct/BioGRID) [PMID 32296183]; ZNF57 (IntAct/BioGRID) [PMID 32296183]; ZNF581 (IntAct/BioGRID) [PMID 32296183]; ZNF587 (IntAct/BioGRID) [PMID 32296183]; ZNF638 (IntAct/BioGRID/HPRD) [PMID 16189514]; ZNF670 (IntAct/BioGRID) [PMID 32296183]; ZNF699 (IntAct/BioGRID) [PMID 32296183]; ZNF768 (IntAct/BioGRID) [PMID 32296183]; ZNF774 (IntAct/BioGRID) [PMID 32296183]; ZNF837 (IntAct/BioGRID) [PMID 32296183].